Relations of Homo sapiens NSUN6 in curated interaction databases, through Pathway Commons

NSUN6 interacts with ALDH3A1 (BioGRID) [PMID 35831314]; BCKDHA (IntAct/BioGRID) [PMID 30021884]; ELAVL1 (BioGRID) [PMID 19322201]; ITK (BioGRID) [PMID 26344197]; OGT (BioGRID) [PMID 32994395]; PAXX (BioGRID) [PMID 35831314]; PLEKHA4 (BioGRID) [PMID 31091453]; PRKN (BioGRID) [PMID 35256949]; RPE (BioGRID) [PMID 26344197]; TIMP2 (BioGRID) [PMID 35831314]; TIPARP (BioGRID) [PMID 35439318]; UBE2E1 (BioGRID) [PMID 35831314]; WDR13 (BioGRID) [PMID 35831314].